Organism: Homo sapiens
Source: Harmonizome dataset CCLE Cell Line Gene Mutation Profiles
Set type: cell line
Association: gene-cell line associations by mutation of gene in cell line
Measurement: gene mutation by hybrid capture sequencing

Genes (72):
ADAM28, ADGRG4, AKAP12, ALK, ALPK2, ALS2, ASPH, BAG6, BCL11A, BCR, BMP4, CACNB2, CAMK2A, CDC42, CEP43, CLTCL1, CPAMD8, CXCL12, DNAH8, ELF4, EP300, EPHA6, EPHB6, EPS15, ERN2,
ETV1, FGFR3, FLI1, FN1, GMPS, GRIA3, GRIN2B, GRK2, GUCY2C, HDLBP, HNF1A, HNRNPH1, ILK, INSR, ITPR2, KDM6A, KLK7, KMT2A, LMTK3, MAML3, MAP2K6, MAP3K1, MAP3K14, MAP3K20, MGA,
MRE11, MYC, NCAM1, NFIA, NIN, NR1H2, NR3C1, PAX3, PIK3C2G, PLK2, PRKDC, RASGRF1, SMG1, SMO, SPEN, SRPK1, TACC3, TP53, TRIM33, TRPS1, TTN, VEGFC

Set: HCC78
